# spheroid cell

Organism: Schizosaccharomyces pombe
Source: PomBase single-locus phenotype annotations

A cell morphology phenotype in which a cell is shaped in the form of a spheroid. In spheroid cells, there is much less difference between the long and short axes of the cell than in wild type. Spheroid cells may shorter than normal, with approximately the same diameter as normal, or they may be enlarged.

Genes whose perturbation gives this phenotype (1):
- cdc42 (Rho family GTPase Cdc42): cdc42+ (wild_type, Knockdown, microscopy) PMID:41855172

Further genes annotated to more specific terms (154):
etp1, ero12, SPOM_SPAC806.06C, mdm10, pka1, mae2, ral2, vps32, par2, nak1, not1, trm112, asp1, SPOM_SPAC4H3.09, mid2, its8, slf1, ppe1, sts5, cam2, mnn9, pmo25, mdm34, kin1, tor1,
rga6, adn2, krp1, rho2, rho1, fol2, cwh43, dri1, hos2, mtx1, klf1, skb1, pop8, cpp1, rad24, vps4, osh6, rdp1, clc1, ucp7, ppr10, sen2, cyk3, guk1, bgs4,
cnx1, hsp90, ags1, tnr3, pep3, knh1, bgs3, ogm1, par1, dys1, cwg2, imt2, atd1, scd1, ppa2, vps41, vps16, fim1, tip41, wsc1, mtq2, pmp1, SPOM_SPBC19C2.10, cap1, rga4,
mob2, rpl2501, trz2, efc25, skb5, psu1, cka1, fol1, pss1, ekc1, kcs1, arc3, rga5, ghs2, ubr1, meu29, for3, tor2, rst2, rga3, tea4, rga8, arg82, tti2, end4,
mkh1, pla1, pck2, pab1, sec59, urh2, prz1, mub1, ggt1, rga2, ras1, skb15, gms1, atm1, mtm1, rpe1, rng10, vrg4, ogm4, mmf1, orb6, rpn9, rga1, srp54, scd2,
gpi18, cki2, ypt5, myo1, pob1, aps1, ssp1, mcp60, sog2, gef1, svf1, bgs1, ckb1, och1, rot1, ump1, mrp1, ypa2, paa1, pre9, myo52, pdi1, trs120, smi1, met7,
mor2, hsp10, ost4, shk1

Identifier: FYPO:0001955
Synonyms: rounded cell
Parent terms: is a abnormal cell shape
Child terms with annotated genes: spheroid vegetative cell (153); spherical cell (24); inviable normal volume septated spheroid vegetative cell (3); swollen spheroid cell (13); spheroid cell during cellular response to pheromone (1)
